Leiomyosarcoma
Homo sapiens, Harmonizome dataset DISEASES Text-mining Gene-Disease Association Evidence Scores 2025

A sarcoma containing large spindle cells of smooth muscle. Although it rarely occurs in soft tissue, it is common in the viscera. It is the most common soft tissue sarcoma of the gastrointestinal tract and uterus. The median age of patients is 60 years. (From Dorland, 27th ed; Holland et al., Cancer Medicine, 3d ed, p1865). A malignant smooth muscle cancer that can arise almost anywhere in the body, but is most common in the uterus, abdomen, or pelvis.|An uncommon, aggressive malignant smooth muscle neoplasm, usually occurring in post-menopausal women. It is characterized by a proliferation of neoplastic spindle cells. Morphologic variants include epithelioid, granular cell, inflammatory and myxoid leimyosarcomas. (Experimental Factor Ontology, EFO_0000564)

Set type: disease
Association: gene-disease associations from automated text-mining of biomedical literature
Measurement: association by text-mining

Genes (609):
CALD1, KIT, CD34, ANO1, MYOG, TP53, SSX2, MDM2, PDGFRA, CD99, MED12, CD99L2, EWSR1, SSX1, MYOD1, MME, CDK4, CDKN2A, PGR, ALK, ATRX, PECAM1, ZC3H7B, CD68, PTEN,
TLE1, JAZF1, ESR1, SS18, SOX10, NF1, CD274, YWHAE, BCL2, HMGA2, MTOR, WT1, PDGFRB, KRT7, FH, NUTM2A, PIK3CA, CALB2, SMARCB1, PAX3, AKT1, SSX4B, ENO2, SSX4, CTNNB1,
STAT6, MB, NTRK1, FUS, ERBB2, SYP, EGFR, SSX2B, CCND1, TFE3, NAB2, PRUNE2, CEACAM5, PIK3CG, MYC, PIK3CB, BRCA1, SUZ12, PIK3CD, PSMB9, IGF2, MYH14, KRAS, CD8A, BRAF,
PLAG1, IGF1R, NCAM1, CTLA4, PHF1, KRT5, PAX8, BRCA2, KRT20, AFP, NTRK3, DAXX, KDR, CTAG1B, PDGFB, PAX7, CD163, PARP1, FOXO1, CR2, TERT, PDCD1, PTPRC, MITF, HEATR3,
CD47, CDH1, CSF1R, TSC2, MYOCD, PRAME, RAD51B, CD4, RET, FLT1, CSF1, ASPSCR1, MEAF6, TGFB1, SIRPA, FGFR1, PXDN, PXDNL, ATM, GNRH1, SMARCA4, CYP19A1, MSH2, SRC, SATB2,
ROS1, TNFRSF8, NUTM2B, NT5DC2, NCOA2, CHGA, EGF, HIF1A, FLT4, IDO1, PCNA, STAT3, SDHB, HDAC9, MLH1, FN1, IFNG, SLMAP, MSH6, ARID1A, EZH2, CDK8, COL1A1, CCNB3, HRAS,
ALB, KRT8, TPM3, CD44, CDK6, ETV6, NR4A3, MET, PDCD1LG2, H3-3B, CASP3, PMS2, IGF1, NRAS, AURKA, ACTB, KRT19, MAGEA4, IL2, CSF3, H3C12, NF2, IDH1, GAPDH, CCNE1,
CHEK2, ACTG2, ABL1, RB1, HAVCR2, CAMTA1, CR1, JUN, IL6, SMTN, AXL, GFAP, TPM4, FGF2, TNF, FRS2, TSPAN31, LAG3, H3-4, GLI1, GPT, H3C13, TP63, H3-5, GATA3,
RANBP2, BIRC5, MMP2, BRD8, PDPN, CRP, CREB3L2, KITLG, CDK2, BCORL1, CLTC, POLE, SERPINA3, FGFR3, RAD51, TAGLN, CDKN2B, OBSCN, FOXP3, RHD, CNN1, KLK3, YAP1, MUC4, CHEK1,
MYCN, KRT18, PIK3C3, CAPN6, CDX2, MYH11, MUC1, CCNC, ARL4C, JAK2, JAK1, COL4A6, TAGLN3, TCHP, SDHD, HLA-A, AR, SNAI2, LMOD1, NKX2-1, CTSK, INS, THBS1, VIM, CA9,
SDHA, SNAI1, IDH2, VGLL3, DES, MAPK3, NTRK2, FLT3, HGF, CSF2, IL10, DICER1, DUX4, WWTR1, SOX2, CD248, CXCL8, MCAM, CCND2, NOTCH1, PGM1, ITGA7, MMP9, TYR, OVGP1,
RICTOR, PROM1, DNMT1, B3GAT1, SLITRK4, STAT1, BAX, ATF1, MBTD1, SLC2A1, POU5F1, IGFBP3, ETV1, MAGEA3, GREB1, YEATS4, STK11, NT5DC4, CDKN1A, TOP2A, BCL2L1, FGFR4, MYLK, CCNL2, RPS6KB1,
GID4, VGLL2, FLCN, HSP90AA1, WEE1, CDK1, PBRM1, HDAC4, CCNB1, TAGLN2, NANOG, E2F1, SDHC, CD19, CD1E, NFKB1, TRPS1, CD1A, ANXA5, AURKB, RAD51D, CCL2, KCNIP4, AMHR2, COL4A5,
FSCN1, EML4, ASS1, CD1B, NES, HSP90AB1, FOXM1, MEF2D, SHH, PRKCQ, EPCAM, CD86, PTCH1, KANSL1, TIGIT, CREB3L1, CD1C, RAD51C, RASSF1, PLK1, CD1D, CD80, MYF5, FGF3, MEN1,
MAML3, FGF7, MAP2K1, KAT6B, FGF4, ZEB1, ERCC5, COL6A3, ENG, USP6, FGF10, NKX2-2, EZHIP, ETV4, TYRO3, GPC3, FOS, EP300, MYF6, MSR1, ALDH1A1, PTGS2, CCNA2, SMAD4, ATIC,
CDH2, FGF18, PRKDC, IFNA1, PTPRB, BMI1, TSPAN7, TNS1, SSX3, SERPINA1, IRF1, COMMD3-BMI1, FGF8, TNFSF11, PALB2, PDGFA, CD276, TNNT1, ALPP, BIVM-ERCC5, MGMT, FBXW7, B2M, EPAS1, CHCHD7,
TNFRSF10B, NOTCH2, PTGER4, CCND3, TSPAN10, GSK3B, FGF6, FGF16, PPARG, RECQL4, FGF17, LMNA, TGFA, NGFR, SEC31A, CDKN1B, SST, NAV2, GZMB, FGF20, PTK2, TDO2, FOXL2, FGF22, CTAG2,
SETD2, FGF5, BRD4, HDAC1, IL1B, ERBB4, CD28, FLI1, SDC1, CDH17, ABCB1, BET1L, TNFSF10, FGF9, MDM4, NAPSA, NUTM1, LGALS3, XPO1, CYCS, SALL4, SMARCA2, RORB, CREB1, ASAH2,
GTSE1, SRF, EIF4EBP1, PTPN11, STMN1, ERBB3, CXCR4, FBLIM1, PAX5, FGFR2, FANCA, CASP8, ARG1, MAP2K4, WNT5A, CD40, TEK, INSM1, TWIST1, NT5DC1, HEY1, SPP1, KAT2B, CASP9, RRBP1,
VWF, MCL1, AKT2, RAD50, EXT1, PPP2R1A, STAG2, USP18, RCBTB1, MEF2A, CASQ2, LDHD, IL4, CALML3, PPP1R36, MRC1, CALM3, CD79A, CDK12, CALML4, MED13, DNMT3A, CALML6, ERCC1, CALML5,
HOOK2, SKP2, FGF13, NCOA1, LEF1, PSME1, CDC42, NCOR1, ERCC2, BCL2L11, PMAIP1, TNFRSF9, CREBBP, MAPK1, ACTA1, NT5DC3, CDKN3, TFCP2, BARD1, FASLG, SLC35E3, DLEC1, HDAC8, BCL6, ZNF444,
RNF223, GNRHR, PDLIM7, VEGFC, NOTCH3, SCYL1, IRS1, CD70, PLAU, CDK19, CXCL12, CD5, H2AX, BRD9, THY1, CXCL10, SUFU, CCN2, POTEF, PLCG1, TG, FUT4, KMT2D, HMGA1, GAST,
FOSB, EXT2, CAV1, CCL5, CD24, SERPINE1, C3orf62, PMEL, GAS6, LDHA, INSR, PSMB8, BANF1, KRT14, GINS2, KLF4, DNTT, EGR1, MSLN, OSCAR, AMACR, ETS2, ROR2, PXN, PRSS38,
XIAP, TP53BP1, RHOA, RBL2, AXIN1, PAX2, ERG, FOLH1, MUC16, LRRC15, TSC1, KAT2A, VSIR, PLIN2, RBP1, KMT2A, MELK, UCHL1, RUNX2, PRF1, RPS6KB2, CCNA1, IDO2, C11orf68, BNIP2,
CKM, FCGR3A, CCK, COPS3, GNAS, JAG1, MEF2B, MFAP5, RCN3
